hsa-miR-3691-5p
Homo sapiens, Harmonizome dataset TargetScan Predicted Conserved microRNA Targets

Link: http://www.targetscan.org/cgi-bin/targetscan/vert_70/targetscan.cgi?mirg=hsa-miR-3691-5p
Set type: microRNA
Association: target gene-microRNA associations predicted using conserved miRNA seed sequences
Measurement: association by computational motif search

Genes (95):
- SETD6 (SET domain containing 6, protein lysine methyltransferase)
- CALD1 (caldesmon 1)
- TIA1 (TIA1 cytotoxic granule associated RNA binding protein)
- SPON1 (spondin 1)
- FYCO1 (FYVE and coiled-coil domain autophagy adaptor 1)
- UBE2G1 (ubiquitin conjugating enzyme E2 G1)
- MBNL1 (muscleblind like splicing regulator 1)
- NRXN1 (neurexin 1)
- TPT1 (tumor protein, translationally-controlled 1)
- PTEN (phosphatase and tensin homolog)
- MFNG (MFNG O-fucosylpeptide 3-beta-N-acetylglucosaminyltransferase)
- ARID2 (AT-rich interaction domain 2)
- FCGR2A (Fc gamma receptor IIa)
- GNB4 (G protein subunit beta 4)
- FAF2 (Fas associated factor family member 2)
- SFT2D3 (SFT2 domain containing 3)
- B9D2 (B9 domain containing 2)
- LRP5L (LDL receptor related protein 5 like (pseudogene))
- PRR14L (proline rich 14 like)
- PCBP2 (poly(rC) binding protein 2)
- GGNBP2 (gametogenetin binding protein 2)
- TTC14 (tetratricopeptide repeat domain 14)
- NCK2 (NCK adaptor protein 2)
- RBMS2 (RNA binding motif single stranded interacting protein 2)
- ZNF275 (zinc finger protein 275)
- BRWD3 (bromodomain and WD repeat domain containing 3)
- LEP (leptin)
- TRIM66 (tripartite motif containing 66)
- GSG1 (germ cell associated 1)
- C16orf82 (chromosome 16 open reading frame 82)
- SLC46A1 (solute carrier family 46 member 1)
- SCN3B (sodium voltage-gated channel beta subunit 3)
- PFKFB2 (6-phosphofructo-2-kinase/fructose-2,6-biphosphatase 2)
- SMG1 (SMG1 nonsense mediated mRNA decay associated PI3K related kinase)
- MXD1 (MAX dimerization protein 1)
- KDM2A (lysine demethylase 2A)
- PHAF1 (phagophore assembly factor 1)
- GGA2 (golgi associated, gamma adaptin ear containing, ARF binding protein 2)
- TARDBP (TAR DNA binding protein)
- ST8SIA4 (ST8 alpha-N-acetyl-neuraminide alpha-2,8-sialyltransferase 4)
- AP3B1 (adaptor related protein complex 3 subunit beta 1)
- NRIP1 (nuclear receptor interacting protein 1)
- ZFP91 (ZFP91 zinc finger protein, atypical E3 ubiquitin ligase)
- PDZD2 (PDZ domain containing 2)
- LMO3 (LIM domain only 3)
- CSMD3 (CUB and Sushi multiple domains 3)
- TSPAN18 (tetraspanin 18)
- BECN1 (beclin 1)
- AEBP2 (AE binding protein 2)
- TMEM250 (transmembrane protein 250)
- TMEM108 (transmembrane protein 108)
- HELZ (helicase with zinc finger)
- MTMR2 (myotubularin related protein 2)
- RDH10 (retinol dehydrogenase 10)
- RAD23B (RAD23 nucleotide excision repair protein B)
- CAPN6 (calpain 6)
- EFR3A (EFR3 homolog A)
- MYPN (myopalladin)
- TSC1 (TSC complex subunit 1)
- ATP2B3 (ATPase plasma membrane Ca2+ transporting 3)
- WIPF3 (WAS/WASL interacting protein family member 3)
- KCTD16 (potassium channel tetramerization domain containing 16)
- DCX (doublecortin)
- KCNAB1 (potassium voltage-gated channel subfamily A regulatory beta subunit 1)
- PURB (purine rich element binding protein B)
- SHANK3 (SH3 and multiple ankyrin repeat domains 3)
- REEP1 (receptor accessory protein 1)
- INO80D (INO80 complex subunit D)
- FMOD (fibromodulin)
- SPPL3 (signal peptide peptidase like 3)
- LIMD2 (LIM domain containing 2)
- ENTPD7 (ectonucleoside triphosphate diphosphohydrolase 7)
- ACVR2B (activin A receptor type 2B)
- EFNB1 (ephrin B1)
- PHIP (PHIP subunit of CUL4-Ring ligase complex)
- CPEB2 (cytoplasmic polyadenylation element binding protein 2)
- PPP1CB (protein phosphatase 1 catalytic subunit beta)
- SIN3A (SIN3 transcription regulator family member A)
- AMMECR1 (AMMECR nuclear protein 1)
- LDLRAD4 (low density lipoprotein receptor class A domain containing 4)
- TRARG1 (trafficking regulator of GLUT4 (SLC2A4) 1 (gene/pseudogene))
- ZNF655 (zinc finger protein 655)
- TET3 (tet methylcytosine dioxygenase 3)
- PAX7 (paired box 7)
- FOXN3 (forkhead box N3)
- OLFML2A (olfactomedin like 2A)
- MAF (MAF bZIP transcription factor)
- EPHA7 (EPH receptor A7)
- DCP2 (decapping mRNA 2)
- ACVR1B (activin A receptor type 1B)
- LMO4 (LIM domain only 4)
- NFIA (nuclear factor I A)
- KLHL42 (kelch like family member 42)
- LIN7C (lin-7 cell polarity scaffold C)
- S1PR2 (sphingosine-1-phosphate receptor 2)
